# muscle cell of abdominal 6 ventral oblique muscle 5

Organism: Drosophila melanogaster
Source: FlyBase phenotype annotations (phenotypic class, or the anatomical structure affected)

Any muscle cell (FBbt:00005074) that is part of some abdominal 6 ventral oblique muscle 5 (FBbt:00058692).

Genes whose perturbation gives this phenotype (2):
- LanA (Laminin A): LanA<9-32> (embryonic stage) PMID:7781902
- shakB (shaking B): shakB<2> PMID:10079511; shakB<11> PMID:10079511

Identifier: FBbt:00000886
Synonyms: A6 VO5 cell
Parent terms: is a muscle cell of ventral oblique muscle 5; part of abdominal 6 ventral oblique muscle 5
